acetyl-CoA catabolic process
Rattus norvegicus, Gene Ontology annotations

The chemical reactions and pathways resulting in the breakdown of acetyl-CoA, a derivative of coenzyme A in which the sulfhydryl group is acetylated.

Identifier: GO:0046356
Synonyms: acetyl-CoA breakdown; acetyl-CoA catabolism; acetyl-CoA degradation
Parent terms: is a acetyl-CoA metabolic process; is a sulfur compound catabolic process; is a purine-containing compound catabolic process; is a nucleoside phosphate catabolic process
Aspect: biological process
Evidence codes: IEA electronic annotation; ISO sequence orthology; ISS sequence or structural similarity

Genes annotated directly (4):
- Acat1 (acetyl-CoA acetyltransferase 1): involved in, IEA; ISO
- Nme1 (NME/NM23 nucleoside diphosphate kinase 1): involved in, ISS; ISO
- Nudt7 (nudix hydrolase 7): acts upstream of or within, ISO | involved in, ISO
- Nudt8 (nudix hydrolase 8): involved in, ISO
